Set: cadasil
Species: Homo sapiens
Database: Harmonizome dataset DISEASES Text-mining Gene-Disease Association Evidence Scores
Set type: disease
Association: gene-disease associations from automated text-mining of biomedical literature
Measurement: association by text-mining

Genes (46):
NOTCH3 NOTCH4 TREX1 NOTCH1 RBPJ JAG1 POFUT1 MESP2 DLL3 COL4A1 PDE4D HTRA1 JAG2 AGGF1 DLL1 GLMN NOTCH2 NOTCH2NLA KCNJ13 HEY1 PDCD10 ATP1A2 CSF1R SRRM2 ESRRG
FBN1 POLD1 PSEN2 CASP14 KRIT1 SOX18 CST3 ERCC6L TAGLN APOE HEYL MTHFR CACNA1A DST AOC2 ARHGEF12 HEY2 NR0B2 THBS2 ASPH FOXC2
